phosphoribosylaminoimidazolecarboxamide formyltransferase activity
Candida albicans SC5314, Gene Ontology annotations

Catalysis of the reaction: 10-formyltetrahydrofolate + 5'-phosphoribosyl-5-amino-4-imidazolecarboxamide = tetrahydrofolate + 5'-phosphoribosyl-5-formamido-4-imidazolecarboxamide.

Identifier: GO:0004643
Parent terms: is a hydroxymethyl-, formyl- and related transferase activity
Aspect: molecular function
Evidence codes: IBA biological aspect of ancestor

Genes annotated directly (1):
- ADE17 (bifunctional phosphoribosylaminoimidazolecarboxamide formyltransferase/IMP cyclohydrolase): enables, IBA
